Disease: bipolar disorder
Species: Caenorhabditis elegans
Database: Alliance of Genome Resources disease annotations
Description: A mood disorder that involves alternating periods of mania and depression.
Identifier: DOID:3312
Synonyms: bipolar affective disorder; bipolar affective psychoses; bipolar affective psychosis; bipolar and related disorders; bipolar depression; bipolar disorder manic phase
Parent terms: is a mood disorder
Evidence codes: IEA electronic annotation

Associated genes (45):
- acr-8 (AcetylCholine Receptor): implicated via orthology, IEA based on CHRNB3 (Hsa)
- acy-2 (adenylate cyclase): implicated via orthology, IEA based on Adcy2 (Mmu)
- akt-1 (Serine/threonine-protein kinase akt-1): implicated via orthology, IEA based on AKT1 (Hsa)
- akt-2 (Serine/threonine-protein kinase akt-2): implicated via orthology, IEA based on AKT1 (Hsa)
- algn-9 (Alpha-1,2-mannosyltransferase algn-9): implicated via orthology, IEA based on ALG9 (Sce)
- anc-1 (Calponin-homology (CH) domain-containing protein;KASH domain-containing protein;Nuclear anchorage protein 1): implicated via orthology, IEA based on SYNE1 (Hsa)
- bas-1 (Aromatic-L-amino-acid decarboxylase): implicated via orthology, IEA based on DDC (Hsa)
- basl-1 (Aromatic-L-amino-acid decarboxylase): implicated via orthology, IEA based on DDC (Hsa)
- cat-1 (Major facilitator superfamily (MFS) profile domain-containing protein): implicated via orthology, IEA based on SLC18A1 (Hsa)
- cat-4 (GTP cyclohydrolase 1): implicated via orthology, IEA based on GCH1 (Hsa)
- cdc-42 (Cell division control protein 42 homolog): marker via orthology, IEA based on CDC42 (Hsa)
- cts-1 (putative citrate synthase, mitochondrial): marker via orthology, IEA based on Cs (Rno)
- eat-6 (Sodium/potassium-transporting ATPase subunit alpha): implicated via orthology, IEA based on ATP1A3 (Hsa), Atp1a3 (Mmu)
- ets-8 (ETS domain-containing protein): implicated via orthology, IEA based on Ets96B (Dme)
- F53A10.2 (Rap-GAP domain-containing protein): marker via orthology, IEA based on RAP1GAP (Hsa)
- gar-3 (Muscarinic acetylcholine receptor gar-3): implicated via orthology, IEA based on CHRM2 (Hsa)
- gsk-3 (Glycogen synthase kinase-3): implicated via orthology, IEA based on GSK3B (Hsa)
- lad-2 (Ig-like domain-containing protein;Neuroglian): marker via orthology, IEA based on L1CAM (Hsa)
- let-23 (Receptor tyrosine-protein kinase let-23;receptor protein-tyrosine kinase): marker via orthology, IEA based on Erbb4 (Rno)
- lgc-36 (Ligand-Gated ion Channel): implicated via orthology, IEA based on GABRA3 (Hsa), GABRA5 (Hsa)
- lgc-37 (Ligand-Gated ion Channel): implicated via orthology, IEA based on GABRA3 (Hsa), GABRA5 (Hsa)
- lin-49 (Protein lin-49): implicated via orthology, IEA based on BRD1 (Hsa)
- mod-5 (Transporter): implicated via orthology, IEA based on SLC6A4 (Hsa)
- ncam-1 (NCAM (neural cell adhesion molecule) homolog): implicated via orthology, IEA based on NCAM1 (Hsa)
- nduf-7 (putative NADH dehydrogenase): marker via orthology, IEA based on NDUFS7 (Hsa)
- nmr-2 (Ionotropic glutamate receptor C-terminal domain-containing protein;PBPe domain-containing protein): implicated via orthology, IEA based on GRIN2A (Hsa), GRIN2B (Hsa)
- npr-16 (G-protein coupled receptors family 1 profile domain-containing protein): implicated via orthology, IEA based on SSTR5 (Hsa)
- npr-17 (putative G-protein coupled receptor C06G4.5): implicated via orthology, IEA based on SSTR5 (Hsa)
- npr-24 (G-protein coupled receptors family 1 profile domain-containing protein): implicated via orthology, IEA based on SSTR5 (Hsa)
- npr-28 (G-protein coupled receptors family 1 profile domain-containing protein): implicated via orthology, IEA based on SSTR5 (Hsa)
- ntr-1 (G-protein coupled receptors family 1 profile domain-containing protein;Nematocin receptor 1): implicated via orthology, IEA based on AVPR1B (Hsa)
- ntr-2 (Nematocin receptor 2): implicated via orthology, IEA based on AVPR1B (Hsa)
- pgrn-1 (Granulins domain-containing protein): marker via orthology, IEA based on GRN (Hsa)
- polg-1 (DNA-directed DNA polymerase): implicated via orthology, IEA based on Polg (Mmu)
- rsp-6 (putative splicing factor, arginine/serine-rich 6): marker via orthology, IEA based on SRSF3 (Hsa)
- tdc-1 (Tyrosine decarboxylase): implicated via orthology, IEA based on DDC (Hsa)
- tph-1 (Biopterin-dependent aromatic amino acid hydroxylase family profile domain-containing protein): marker via orthology, IEA based on TPH2 (Hsa)
- ttx-7 (Inositol monophosphatase ttx-7): implicated via orthology, IEA based on IMPA2 (Hsa)
- unc-25 (Glutamate decarboxylase;Glutamate decarboxylase 1): implicated via orthology, IEA based on GAD1 (Hsa) | marker via orthology, IEA based on Gad2 (Rno)
- unc-38 (Acetylcholine receptor subunit alpha-type unc-38): implicated via orthology, IEA based on CHRNB3 (Hsa)
- unc-43 (Calcium/calmodulin-dependent protein kinase II association-domain domain-containing protein;Calcium/calmodulin-dependent protein kinase type II): implicated via orthology, IEA based on Camk2a (Mmu)
- unc-44 (AO66 ankyrin;Ankyrin-2;Trans-sialidase;UNC-44;ZU5 domain-containing protein): implicated via orthology, IEA based on ANK3 (Hsa)
- unc-63 (Acetylcholine receptor subunit alpha-type unc-63): implicated via orthology, IEA based on CHRNB3 (Hsa)
- xbp-1 (X-box-binding protein 1): implicated via orthology, IEA based on XBP1 (Hsa)
- Y57G11A.5 (RRM domain-containing protein): marker via orthology, IEA based on SRSF3 (Hsa)
